Set: programmed
Species: Homo sapiens
Database: Harmonizome dataset GeneRIF Biological Term Annotations
Set type: biological term
Association: gene-biological term associations from literature-supported statements describing functions of genes
Measurement: association by literature curation

Genes (127):
- ACIN1 (apoptotic chromatin condensation inducer 1)
- AIFM1 (apoptosis inducing factor mitochondria associated 1)
- ALKBH7 (alkB homolog 7, RNA demethylase)
- APBB2 (amyloid beta precursor protein binding family B member 2)
- APOE (apolipoprotein E)
- ARRB2 (arrestin beta 2)
- BAX (BCL2 associated X, apoptosis regulator)
- BCL2 (BCL2 apoptosis regulator)
- BCL6 (BCL6 transcription repressor)
- BIRC5 (baculoviral IAP repeat containing 5)
- CARD9 (caspase recruitment domain family member 9)
- CASP2 (caspase 2)
- CASP3 (caspase 3)
- CASP6 (caspase 6)
- CCDC88C (coiled-coil and HOOK domain protein 88C)
- CCL5 (C-C motif chemokine ligand 5)
- CCR5 (C-C motif chemokine receptor 5)
- CD274 (CD274 molecule)
- CDC42 (cell division cycle 42)
- CDKN1A (cyclin dependent kinase inhibitor 1A)
- CFLAR (CASP8 and FADD like apoptosis regulator)
- CKS1BP7 (CDC28 protein kinase regulatory subunit 1B pseudogene 7)
- CKS2 (CDC28 protein kinase regulatory subunit 2)
- CTLA4 (cytotoxic T-lymphocyte associated protein 4)
- CTSB (cathepsin B)
- CXCL12 (C-X-C motif chemokine ligand 12)
- CXCR4 (C-X-C motif chemokine receptor 4)
- CYBB (cytochrome b-245 beta chain)
- DRAM1 (DNA damage regulated autophagy modulator 1)
- EGFR (epidermal growth factor receptor)
- ELAVL1 (ELAV like RNA binding protein 1)
- FAS (Fas cell surface death receptor)
- FASLG (Fas ligand)
- GLTP (glycolipid transfer protein)
- HAVCR2 (hepatitis A virus cellular receptor 2)
- HEG1 (heart development protein with EGF like domains 1)
- HSPA1A (heat shock protein family A (Hsp70) member 1A)
- HSPB1 (heat shock protein family B (small) member 1)
- HTRA2 (HtrA serine peptidase 2)
- ICOS (inducible T cell costimulator)
- IFNA2 (interferon alpha 2)
- IFNG (interferon gamma)
- IFNGR1 (interferon gamma receptor 1)
- IGF1 (insulin like growth factor 1)
- IL10 (interleukin 10)
- IL12A (interleukin 12A)
- IL17A (interleukin 17A)
- IL2RA (interleukin 2 receptor subunit alpha)
- INPP5D (inositol polyphosphate-5-phosphatase D)
- JUN (Jun proto-oncogene, AP-1 transcription factor subunit)
- JUNB (JunB proto-oncogene, AP-1 transcription factor subunit)
- KDR (kinase insert domain receptor)
- KIR2DL1 (killer cell immunoglobulin like receptor, two Ig domains and long cytoplasmic tail 1)
- KLF4 (KLF transcription factor 4)
- KLF6 (KLF transcription factor 6)
- LAPTM5 (lysosomal protein transmembrane 5)
- LEP (leptin)
- LIF (LIF interleukin 6 family cytokine)
- MAP3K5 (mitogen-activated protein kinase kinase kinase 5)
- MIR155 (microRNA 155)
- MIR182 (microRNA 182)
- MIR21 (microRNA 21)
- MNAT1 (MNAT1 component of CDK activating kinase)
- MNDA (myeloid cell nuclear differentiation antigen)
- MUC1 (mucin 1, cell surface associated)
- MYC (MYC proto-oncogene, bHLH transcription factor)
- NDUFB11 (NADH:ubiquinone oxidoreductase subunit B11)
- NFYA (nuclear transcription factor Y subunit alpha)
- NGF (nerve growth factor)
- NLRP3 (NLR family pyrin domain containing 3)
- NR3C1 (nuclear receptor subfamily 3 group C member 1)
- NR4A1 (nuclear receptor subfamily 4 group A member 1)
- OAZ1 (ornithine decarboxylase antizyme 1)
- OAZ2 (ornithine decarboxylase antizyme 2)
- OAZ3 (ornithine decarboxylase antizyme 3)
- OGT (O-linked N-acetylglucosamine (GlcNAc) transferase)
- OLR1 (oxidized low density lipoprotein receptor 1)
- PARP1 (poly(ADP-ribose) polymerase 1)
- PDCD1 (programmed cell death 1)
- PDCD10 (programmed cell death 10)
- PDCD1LG2 (programmed cell death 1 ligand 2)
- PDCD2 (programmed cell death 2)
- PDCD4 (programmed cell death 4)
- PDCD5 (programmed cell death 5)
- PDCD6 (programmed cell death 6)
- PDCD6IP (programmed cell death 6 interacting protein)
- PEG10 (paternally expressed 10)
- PHF10 (PHD finger protein 10)
- PLK3 (polo like kinase 3)
- PML (PML nuclear body scaffold)
- POMC (proopiomelanocortin)
- POU5F1 (POU class 5 homeobox 1)
- PPID (peptidylprolyl isomerase D)
- PRKN (parkin RBR E3 ubiquitin protein ligase)
- PSEN2 (presenilin 2)
- PTEN (phosphatase and tensin homolog)
- PTGDS (prostaglandin D2 synthase)
- PTGS2 (prostaglandin-endoperoxide synthase 2)
- RBM10 (RNA binding motif protein 10)
- RBM3 (RNA binding motif protein 3)
- RBMX (RNA binding motif protein X-linked)
- RHOB (ras homolog family member B)
- RIPK1 (receptor interacting serine/threonine kinase 1)
- RIPK3 (receptor interacting serine/threonine kinase 3)
- SCD (stearoyl-CoA desaturase)
- SEPTIN4 (septin 4)
- SNAI1 (snail family transcriptional repressor 1)
- SNAI2 (snail family transcriptional repressor 2)
- SNCA (synuclein alpha)
- SOCS3 (suppressor of cytokine signaling 3)
- SOD2 (superoxide dismutase 2)
- SOX2 (SRY-box transcription factor 2)
- SPNS1 (SPNS lysolipid transporter 1, lysophospholipid)
- SRSF1 (serine and arginine rich splicing factor 1)
- STAT3 (signal transducer and activator of transcription 3)
- STAT6 (signal transducer and activator of transcription 6)
- TIMM8A (translocase of inner mitochondrial membrane 8A)
- TNF (tumor necrosis factor)
- TNFRSF10A (TNF receptor superfamily member 10a)
- TNFSF10 (TNF superfamily member 10)
- TNFSF14 (TNF superfamily member 14)
- TNFSF4 (TNF superfamily member 4)
- TOP1 (DNA topoisomerase I)
- TP53 (tumor protein p53)
- TP73 (tumor protein p73)
- UNC5D (unc-5 netrin receptor D)
- VEGFA (vascular endothelial growth factor A)
